Organism: Drosophila melanogaster
Source: Gene Ontology annotations
Aspect: cellular component
Evidence codes: IBA biological aspect of ancestor; IEA electronic annotation; ISS sequence or structural similarity; NAS non-traceable author statement

Genes annotated directly (9):
- cerv (cervantes): part of, NAS PMID:23555814; IEA; IBA; ISS PMID:23555814
- CG42299 (uncharacterized protein): part of, IEA; IBA
- CG42300 (uncharacterized protein): part of, IEA; IBA
- MAGE (MAGE): part of, NAS PMID:23555814; ISS PMID:23555814
- Nse1 (Non-SMC element 1): part of, NAS PMID:23555814; IEA; ISS; IBA; 1 more
- Nse4 (Non-SMC element 4): part of, NAS PMID:23555814; IEA; IBA; ISS PMID:23555814
- qjt (quijote): part of, NAS PMID:23555814; IEA; IBA; ISS PMID:23555814
- SMC5 (Structural maintenance of chromosomes 5): part of, NAS PMID:23555814; IBA; ISS PMID:23555814
- SMC6 (Structural maintenance of chromosomes 6): part of, NAS PMID:23555814; IBA; ISS PMID:23555814

GO term: Smc5-Smc6 complex
A conserved complex that contains a heterodimer of SMC proteins (Smc5p and Smc6p, or homologs thereof) and several other proteins, and is involved in DNA repair and maintaining cell cycle arrest following DNA damage. In S. cerevisiae, this is an octameric complex called Mms21-Smc5-Smc6 complex, with at least five of its subunits conserved in fission yeast and humans.
Identifier: GO:0030915
Parent terms: is a SUMO ligase complex; part of condensed chromosome
